Gene list: PMC2810662-gb-2009-10-11-r121-S6.XLSX-Sheet2-SPIB SPIB
Species: Homo sapiens
Database: Enrichr library Rummagene transcription factors
Study: PMC2810662
Set type: gene sets mined from supplementary tables of open-access papers
Resource: https://rummagene.com/

Genes (11):
SNAI3, E2F2, E2F1, NFATC2, MXI1, SMAD3, PPARD, IRF7, PRDM1, SREBF1, BCL6
